Organism: Homo sapiens
Source: Enrichr library BioPlex 2017
Set type: proteins that physically interact with the named protein or belong to its complex
Resource: http://bioplex.hms.harvard.edu/

Genes (23):
ADGRE5 ANO6 ASPH ATP2B2 B3GNT1 CHRNA3 CHRNA9 CHRNB3 DLK1 GDPD5 HAUS7 HTR3A KCNA10 KCNA5 KCNC4 MME SGSM3 SLC39A12 SLC39A4 SLC39A8 SLC7A1 UPK1A VTN

Set: LEMD2
